# CHLOROGENIC ACID BOSS

Organism: Homo sapiens
Source: Enrichr library DSigDB
Set type: genes related to a drug: targets, kinase assay hits, perturbation signatures and literature links
Resource: http://tanlab.ucdenver.edu/DSigDB/DSigDBv1.0/

Genes (40):
NFKB1, GFER, EHMT2, CGB5, CYP2C8, GYPE, LCN1, KDM4A, BBS9, SLC7A1, XDH, AATF, ISYNA1, MPO, TLR4, MTOR, BCL2, INS, DECR1, RNASEH2A, ROS1, ALB, LDHA, ABCA1, TYR,
GPX1, G6PC1, IL6, CASP3, CBL, IL4, ACHE, TNF, PTPN1, NOC2L, CYCS, POLD4, ITGA4, GINS1, IRF6
